Organism: Homo sapiens
Source: Harmonizome dataset HMDB Metabolites of Enzymes
Set type: metabolite
Association: protein-metabolite associations by manual literature curation
Measurement: association by literature curation

Genes (34):
APOA1, APOA4, APOA5, APOB, APOC3, APOE, CD36, CEL, CES1, CETP, CPT1A, CPT1B, CPT2, DGAT1, DGAT2, LIPA, LIPC, LIPE, LIPF, LIPG, LPL, MGLL, MOGAT1, MOGAT2, MOGAT3,
MTTP, P4HB, PLB1, PNLIP, PNLIPRP1, PNLIPRP2, PNPLA3, PNPLA4, SLC27A1

Gene set: TG(18:3(9Z,12Z,15Z)/18:4(6Z,9Z,12Z,15Z)/22:5(7Z,10Z,13Z,16Z,19Z))
Link: http://www.hmdb.ca/metabolites/HMDB55320
